# GW560106X

Organism: Homo sapiens
Source: Probes & Drugs

Targets (9):
- RIPK3 (receptor interacting serine/threonine kinase 3): inhibitor; biochemical pActivity 5.68
- GAK (cyclin G associated kinase): inhibitor; biochemical pActivity 5.91
- JAK2 (Janus kinase 2): inhibitor; biochemical pActivity 6.26
- SIK2 (salt inducible kinase 2): inhibitor; biochemical pActivity 5.89
- BCR (BCR activator of RhoGEF and GTPase): inhibitor; biochemical pActivity 6.08
- EPHA1 (EPH receptor A1): inhibitor; biochemical pActivity 6.07
- ACVR2B (activin A receptor type 2B): inhibitor; biochemical pActivity 5.78
- RET (ret proto-oncogene): inhibitor; biochemical pActivity 6.15
- RIPK2 (receptor interacting serine/threonine kinase 2): inhibitor; biochemical pActivity 6.45
